Dendritic cells, Gland
Mus musculus, singleCellBase

Subtypes: Dermal dendritic cells
Papers: Single-cell RNA-sequencing analysis of estrogenand endocrine-disrupting chemical-induced reorganization of Mouse mammary gland | Tissue-resident macrophages promote extracellular matrix homeostasis in the mammary gland stroma of nulliparous Mouse | Single-Cell RNA-seq Reveals Obesity-Induced Alterations in the Brca1-Mutated Mammary Gland Microenvironment
Tissue: Gland

Markers, PMID 31701034 (1):
- Cd24a (CD24a antigen)

Markers, PMID 32479261 (2):
- Ccl22 (C-C motif chemokine ligand 22)
- Xcr1 (chemokine (C motif) receptor 1)

Markers, PMID 32785175 (1):
- Siglech (sialic acid binding Ig-like lectin H)

Markers, PMID 32785175 (2):
Cd14, Clec4e
